# snRNA modification (GO:0040031)

Organism: Homo sapiens
Source: miEAA, GO Annotations indirect mature

microRNAs (19):
- hsa-miR-6873-3p
- hsa-miR-125b-5p
- hsa-miR-16-5p
- hsa-miR-6817-3p
- hsa-miR-539-5p
- hsa-miR-193b-3p
- hsa-let-7a-5p
- hsa-miR-4784
- hsa-miR-216b-5p
- hsa-miR-151b
- hsa-miR-181b-5p
- hsa-miR-3150b-3p
- hsa-miR-5680
- hsa-miR-6716-5p
- hsa-miR-151a-5p
- hsa-miR-196b-5p
- hsa-miR-671-5p
- hsa-miR-7110-3p
- hsa-miR-7-5p
